Organism: Mus musculus (genes given as human orthologs)
Source: Harmonizome dataset MPO Gene-Phenotype Associations
Set type: phenotype
Association: gene-phenotype associations from phenotyping studies of knockout mice
Measurement: association by various assays depending on phenotype

Genes (16):
- ADCY6 (adenylate cyclase 6)
- ADM (adrenomedullin)
- AGT (angiotensinogen)
- AGXT (alanine--glyoxylate aminotransferase)
- APRT (adenine phosphoribosyltransferase)
- ARHGDIA (Rho GDP dissociation inhibitor alpha)
- ASL (argininosuccinate lyase)
- BRAF (B-Raf proto-oncogene, serine/threonine kinase)
- HNF1A (HNF1 homeobox A)
- HP (haptoglobin)
- LIN7C (lin-7 cell polarity scaffold C)
- PIK3C2A (phosphatidylinositol-4-phosphate 3-kinase catalytic subunit type 2 alpha)
- SLC4A1 (solute carrier family 4 member 1 (Diego blood group))
- UMOD (uromodulin)
- VAV2 (vav guanine nucleotide exchange factor 2)
- VAV3 (vav guanine nucleotide exchange factor 3)

Gene set: decreased creatinine clearance
Link: http://www.informatics.jax.org/searches/Phat.cgi?id=MP:0005558
